# HIPK2 (homeodomain interacting protein kinase 2)

Organism: Homo sapiens
Source: PTMsigDB
Category: kinase substrate sites from in vitro kinase-to-phosphosite screens

Substrates and sites (41):
- CTTN (cortactin): T401
- CARHSP1 (calcium regulated heat stable protein 1): S30; S32; S41
- CCDC9 (coiled-coil domain containing 9): S376
- TOX4 (TOX high mobility group box family member 4): S152
- HSF1 (heat shock transcription factor 1): S307
- LARP4 (La ribonucleoprotein 4): S523
- RAMAC (RNA guanine-7 methyltransferase activating subunit): S36
- PALMD (palmdelphin): T198
- TJP1 (tight junction protein 1): S912
- PRRC2C (proline rich coiled-coil 2C): T2682
- EPRS1 (glutamyl-prolyl-tRNA synthetase 1): T737
- PXN (paxillin): S302
- MAP3K2 (mitogen-activated protein kinase kinase kinase 2): S164
- ATN1 (atrophin 1): S101
- EML4 (EMAP like 4): S144; S146
- LIMCH1 (LIM and calponin homology domains 1): S58; T56
- MEPCE (methylphosphate capping enzyme): S69
- G3BP1 (G3BP stress granule assembly factor 1): S231
- PPP1R35 (protein phosphatase 1 regulatory subunit 35): S47; S52
- FIP1L1 (factor interacting with PAPOLA and CPSF1): T420
- EIF5B (eukaryotic translation initiation factor 5B): S183
- ZRANB2 (zinc finger RANBP2-type containing 2): S307
- HIPK2 (homeodomain interacting protein kinase 2): S800
- AKT1S1 (AKT1 substrate 1): S82
- GATAD2B (GATA zinc finger domain containing 2B): S122; T120
- PPP1R12A (protein phosphatase 1 regulatory subunit 12A): T641
- WAPL (WAPL cohesin release factor): S221
- GLCCI1 (glucocorticoid induced 1): S105; T350
- MKI67 (marker of proliferation Ki-67): S2105
- SNW1 (SNW domain containing 1): S182
- ZC3H18 (zinc finger CCCH-type containing 18): T611
- GTF2F1 (general transcription factor IIF subunit 1): S449; T389
- OTUD5 (OTU deubiquitinase 5): S40
- SCRIB (scribble planar cell polarity protein): S1541; S1448; T1545
- FNBP1L (formin binding protein 1 like): S443
- CDK13 (cyclin dependent kinase 13): S383
- STRIP1 (striatin interacting protein 1): S341
- GATAD2A (GATA zinc finger domain containing 2A): S100
- SRRM2 (serine/arginine repetitive matrix 2): S2398
- DCP1A (decapping mRNA 1A): S485
- EIF2A (eukaryotic translation initiation factor 2A): S478; S481; T487
